PNMA1
Homo sapiens, miEAA, NPInter mature

microRNAs (54):
- hsa-miR-425-3p
- hsa-miR-582-3p
- hsa-miR-448
- hsa-miR-4262
- hsa-miR-33a-3p
- hsa-miR-491-3p
- hsa-miR-452-3p
- hsa-miR-106a-3p
- hsa-miR-29b-1-5p
- hsa-miR-518e-3p
- hsa-miR-23b-3p
- hsa-miR-146a-3p
- hsa-miR-590-3p
- hsa-miR-1275
- hsa-miR-181a-3p
- hsa-miR-589-3p
- hsa-miR-4302
- hsa-miR-302d-3p
- hsa-miR-1-3p
- hsa-miR-221-3p
- hsa-miR-510-5p
- hsa-miR-33b-3p
- hsa-miR-216a-3p
- hsa-miR-181b-5p
- hsa-miR-4290
- hsa-miR-183-3p
- hsa-miR-2277-3p
- hsa-miR-3150a-3p
- hsa-miR-146b-3p
- hsa-miR-206
- hsa-miR-424-3p
- hsa-miR-552-3p
- hsa-miR-17-3p
- hsa-miR-148b-3p
- hsa-miR-509-3-5p
- hsa-miR-586
- hsa-miR-509-3p
- hsa-miR-1250-5p
- hsa-miR-764
- hsa-miR-23a-3p
- hsa-miR-29b-2-5p
- hsa-miR-613
- hsa-miR-569
- hsa-miR-648
- hsa-miR-181c-3p
- hsa-miR-130a-3p
- hsa-miR-299-3p
- hsa-miR-3065-3p
- hsa-miR-203a-3p
- hsa-miR-1272
- hsa-miR-152-3p
- hsa-miR-181d-5p
- hsa-miR-2053
- hsa-miR-625-3p
